Gerbillurus vallinus: curated Gene Ontology annotations
Source: UniProt-GOA
Evidence codes: ISS sequence or structural similarity

mitochondrial inner membrane (cellular component, GO:0005743)
- MT-CO2 (Cytochrome c oxidase subunit 2): located in, ISS

respiratory chain complex IV (cellular component, GO:0045277)
- MT-CO2: part of, ISS

cytochrome-c oxidase activity (molecular function, GO:0004129)
- MT-CO2: enables, ISS; contributes to, ISS
